Organism: Homo sapiens
Source: Harmonizome dataset DISEASES Text-mining Gene-Disease Association Evidence Scores
Set type: disease
Association: gene-disease associations from automated text-mining of biomedical literature
Measurement: association by text-mining

Genes (87):
AR GNRH1 SHBG PRL KLK3 SRY CYP19A1 DMXL2 AASS HSD17B1P1 CGNL1 ESR1 PHF6 TMOD3 HSD17B3 NR3C2 POMC TRH SRD5A2 PGR HSD3B1 PIP AFP ACE SULT2A1
MAPK6 GML NMRK2 APOD BRCA2 TLN2 ACP3 ZFY SEM1 SPAG11A GLDN SPATA7 SPAG11B IGF1 INHA STK11 HRH2 CSN2 AMH UBC RPS27A CSH2 GH1 HOXD10 CD34
RHCG MIR197 CLEC2A UBB NF1 CYP21A2 TAC3 KRT14 AVP MLLT1 NOTCH1 HMGA2 SRD5A1 P4HTM BSN ZFX CALB2 HDAC8 ERBB2 MLANA TACR3 CSH1 TRPS1 POLK DCLRE1C
PROKR2 CYP2B6 MIR183 WNT10B APPL1 CYS1 REN BRCA1 PGC F2 HNRNPK PROP1

Gene list: gynecomastia
